# ubiquitin ligase complex

Organism: Saccharomyces cerevisiae S288C
Source: Gene Ontology annotations
Aspect: cellular component
Evidence codes: IBA biological aspect of ancestor; IDA direct assay; IEA electronic annotation; IMP mutant phenotype; IPI physical interaction

A protein complex that includes a ubiquitin-protein ligase and enables ubiquitin protein ligase activity. The complex also contains other proteins that may confer substrate specificity on the complex.

Genes annotated directly (8):
- BUL2 (ubiquitin-ubiquitin ligase BUL2): part of, IMP PMID:11352928; IBA
- RSP5 (NEDD4 family E3 ubiquitin-protein ligase): part of, IDA PMID:9462742; IPI with BUL1 PMID:9931424
- UFD2 (ubiquitin-ubiquitin ligase UFD2): part of, IEA
- PEX12 (ubiquitin-protein ligase peroxin 12): part of, IPI PMID:22471590
- BUL1 (ubiquitin-ubiquitin ligase BUL1): part of, IDA PMID:9931424; IBA
- PEX10 (ubiquitin-protein ligase peroxin 10): part of, IPI PMID:22471590
- SGT1 (co-chaperone SGT1): part of, IDA PMID:10445024
- PEX2 (ubiquitin-protein ligase peroxin 2): part of, IPI PMID:22471590

Genes annotated directly: part of, IBA (11):
BSC5, DMA1, DMA2, GID8, HEL1, IPA1, ITT1, MOH1, UBR1, UBR2, YIL001W

Further genes annotated to more specific terms (81):
CUL3 SKP1 APC4 MDM30 ELA1 DER1 GRR1 HRT1 CDH1 ASI2 LUG1 HRD1 ORC5 ASI3 GID10 CTF4 APC11 USA1 AMA1 APC5 DOC1 DIA2 SLX8 ELC1 UCC1
VID30 CDC34 UBC7 RTT101 PFU1 SLX5 ASI1 CDC20 CDC26 MMS22 CUE1 NPL4 APC1 FYV10 RMD5 MND2 MET30 APC2 DSC3 BRE1 CDC53 HRD3 DSC2 CDC27 APC9
SWM1 RAD6 CDC16 UBX2 TUL1 RTT107 UFD1 SAF1 VLD1 YOS9 CDC4 GLD1 CDC48 SKP2 ESC2 UBX3 RAD18 GID7 MMS1 CKS1 VID24 UFO1 DAS1 VID28 CDC23
RAD16 SSM4 HRT3 YDR131C MFB1 RAD7

Identifier: GO:0000151
Parent terms: is a intracellular protein-containing complex; is a transferase complex
Child terms with annotated genes: nuclear ubiquitin ligase complex (23); cytoplasmic ubiquitin ligase complex (12); cullin-RING ubiquitin ligase complex (48); HULC complex (2); GID complex (8); Dsc E3 ubiquitin ligase complex (6); Rad6-Rad18 complex (2)
